Gene set: regulation of mitotic spindle checkpoint
Species: Homo sapiens
Database: Harmonizome dataset GO Biological Process Annotations
Description: Any process that modulates the frequency, rate or extent of mitotic spindle checkpoint. (Gene Ontology, GO_1903504)
Link: http://amigo.geneontology.org/amigo/term/GO:1903504
Set type: biological process
Association: gene-biological process associations from curated gene annotations
Measurement: association by literature curation

Genes (11):
ANAPC15 CCNB1 DUSP1 DYNC1LI1 GEN1 LCMT1 MAD2L1 PCID2 TPR USP44 XRCC3
